14683528-Table2b
Homo sapiens, Harmonizome dataset GeneSigDB Published Gene Signatures

Study: PMID:14683528
Link: http://genesigdb.org/genesigdb/signaturedetail.jsp?signatureId=14683528-Table2b
Set type: PubMedID
Association: gene-PubMedID associations by PubMedID of publication reporting gene signature
Measurement: association by data aggregation

Genes (10):
- EIF4EBP1 (eukaryotic translation initiation factor 4E binding protein 1)
- SHMT2 (serine hydroxymethyltransferase 2)
- TLE4 (TLE family member 4, transcriptional corepressor)
- TM4SF1 (transmembrane 4 L six family member 1)
- CGA (glycoprotein hormones, alpha polypeptide)
- SNHG32 (small nucleolar RNA host gene 32)
- RPL29 (ribosomal protein L29)
- SLC3A2 (solute carrier family 3 member 2)
- GLT8D1 (glycosyltransferase 8 domain containing 1)
- CNP (2',3'-cyclic nucleotide 3' phosphodiesterase)
